# establishment of protein localization to membrane (GO:0090150)

Organism: Caenorhabditis elegans
Source: WormEnrichr library GO Biological Process 2018
Set type: genes annotated to a Gene Ontology biological process

Genes (22):
- num-1 (Numb-related protein 1;PID domain-containing protein)
- dhhc-3 (Palmitoyltransferase)
- Y57G11C.33 (Ras modification protein ERF4)
- dhhc-2 (Palmitoyltransferase)
- phaf-1 (PHAF1 protein T01G9.2)
- dhhc-12 (Palmitoyltransferase)
- Y54E10BR.2 (ADP-ribosylation factor-related protein 1)
- spe-21 (Palmitoyltransferase)
- dhhc-11 (Palmitoyltransferase)
- dhhc-10 (Palmitoyltransferase)
- nsf-1 (Vesicle-fusing ATPase)
- spe-10 (Palmitoyltransferase spe-10)
- dhhc-4 (DHHC-types zinc finger protein;Palmitoyltransferase;Zinc finger DHHC domain-containing protein 4)
- dhhc-8 (Palmitoyltransferase)
- T03F1.12 (Protein SYS1 homolog)
- dhhc-7 (Palmitoyltransferase)
- atg-4.1 (Cysteine protease atg-4.1)
- sec-8 (Exocyst complex component 4)
- dhhc-1 (Palmitoyltransferase)
- dhhc-9 (Palmitoyltransferase)
- dhhc-6 (Palmitoyltransferase)
- Y47G6A.18 (Golgi phosphoprotein 3 homolog sauron)
